microRNA set: NONHSAG009362
Species: Homo sapiens
Database: miEAA, NPInter mature

microRNAs (7):
hsa-miR-146a-3p, hsa-miR-199b-5p, hsa-miR-491-3p, hsa-miR-199a-5p, hsa-miR-146b-5p, hsa-miR-299-3p, hsa-miR-7153-5p
